Phenotype: abnormal mouth floor morphology
Species: Mus musculus
Database: Mouse Genome Informatics, Mammalian Phenotype annotations of single-gene genotypes
Description: any structural morphology of the ventral area of the mouth; in organisms with a tongue, a small horseshoe-shaped region situated beneath the movable part of the tongue and above the muscular diaphragm formed by the mylohyoid muscles; a median fold of mucous membrane, the lingual frenulum, connects the inferior surface of the tongue to the floor of the mouth
Identifier: MP:0013262
Synonyms: abnormal floor of the oral cavity
Parent terms: is a abnormal mouth morphology

Genes whose perturbation gives this phenotype (1):
- Ednra (endothelin receptor type A): Ednra<tm1Ywa>/Ednra<tm1Ywa> PMID:15306564
